Transcription factor: SP2 (Sp2 transcription factor)
Species: Homo sapiens
Database: ChEA3 tissue library, osteoblast
Content: genes co-expressed with the factor in samples of this tissue

Co-expressed genes (300):
DROSHA, UBAP2L, POM121C, PITPNA, CHAMP1, POM121, PRRC2A, PRKACA, SCAF4, TAF4, IKZF4, CYB5R3, ZNF384, NCOA6, PRCC, GORASP2, CCNK, DLGAP4, ANKHD1-EIF4EBP3, ATN1, WIZ, SETD1A, MAP4, TEX261, PIGT,
NUP214, PPRC1, ARHGDIA, PACS1, PRAF2, MT-CO2, RAC1, EIF4G1, CPSF7, TMEM214, WASF2, CHERP, SUPT6H, EHD2, TMEM256-PLSCR3, NPRL3, CNOT3, SCAMP2, CARM1, SAP130, CLPTM1, WIPF2, GNAI2, SLC7A1, SRPRA,
TICAM1, KLC2, CAPNS1, HNRNPUL2-BSCL2, PROSER1, HMGXB4, EPS15L1, NCOA5, SYVN1, RTL8C, SF1, GNB1, PRKCSH, RELA, ATXN2L, C11orf24, SEC24C, MT-ND2, TARDBP, RAVER1, CDK16, ZYX, DAGLA, MT-CO1, NRSN2,
XPO6, EIF2AK1, CCDC92, UBQLN4, SMG7, ZNF777, BRD4, ZC3H18, PPP1R11, CASP2, SRF, ARID1A, SF3B4, PTPN23, MED15, MORC2, RERE, TMEM184B, ANKRD52, TBC1D25, UBA1, MT-ND4, UBQLN4P1, TFE3, SH3BGRL3,
ZNF213, SF3A1, ZNF142, TMEM109, CDC42EP1, NAA60, EHD1, FAM222B, SRRM1, SMPD4, PRR14, CS, RTL8B, MT-ND1, RIPOR1, PLPPR2, ZFAND3, GPATCH8, PCGF2, MDC1, MOB3A, MEF2D, MAGED1, GNA12, GPR75,
MBD6, PIAS3, TGFB1, DNAJC11, GLI2, MDH2, MYADM, GLYR1, TAF6, ATG9A, MT-ND4L, TFCP2, SRRT, UBQLN2, FOXJ2, GBF1, ODF2, ATF7, GSK3A, SRP9P1, ACTMAP, DVL3, WBP11, SLC38A12, CTDNEP1,
CREB3L1, FBRS, MSL3, ACTN4, NPIPB11, RP5-1028K7.3, CIZ1, PPARD, FAM86C1P, VAV2, CCDC9, ARHGAP17, PPIL2, MTCL2, YY1AP1, DOT1L, ATAT1, LASP1, PPP1R18, ARL2BP, MAPK1IP1L, UBE2Q1, ELF4, SCAMP3, EP400,
GNAS, PDLIM7, CREB3L2, PIP5K1A, SLX4, MAML1, AC096582.9, GANAB, RP11-274B21.2, HNRNPUL1, SLC35A2, RPRD2, RNF26, RGP1, RRBP1, GGN, CABLES2, SRCAP, BSG, SMG9, FOXC2, PDIA3, BCL7B, PLAGL2, COX10,
MARK2, SLC35A4, NEK3, BRD3, HNRNPUL2, TFG, S100A11, PITPNB, PATL1, TYW1, PIGS, ACTG1P15, CNTD1, RP11-231C14.4, DDX42, EIF3C, MT-CYB, RPN2, PRMT2IP, POFUT1, PTBP1, XPO7, MSTO2P, FOXP3, AKIRIN2,
ANKRD11, STRN4, ARHGAP1, MPRIP, SMAP2, RP11-347C12.1, SPDYE3, MRTFA, DIAPH1, UBE2Z, SEC16A, MTATP6P1, MT-CO3, R3HDM1, TULP3, MAP7D1, FUBP3, PSME3, SH3GL1, RBBP6, NKX2-2, AKT1S1, CCDC97, VAMP2, USP14,
PRR12, C2CD2L, ITGB1P1, GPC1, FGD1, QSOX2, RAMACL, TUBAP2, ENG, ZMIZ2, SELENON, HCN2, KHDRBS1, TGFB1I1, PEA15, WDR1, PITPNM2, UBE2V1, MAPRE3, TTC31, RP11-447L10.1, BCL9, RNPEPL1, FOXP4, BAIAP2,
LMTK1, CKAP4, MT-ATP6, MT-ND5, RAI1, FARP1, TOP1, SEPTIN9, MED1, HNRNPA1P16, YLPM1, NUDT17, MLXIP, GALNT2, NDEL1, SEC63, RP11-234A1.1, R3HDM4, MTND5P11, TESK1, USP36, YWHAH, BET1L, PTPN18, DAG1
